Organism: Danio rerio
Source: Alliance of Genome Resources disease annotations
Evidence codes: IEA electronic annotation

Associated genes (1):
- afg2b (AAA ATPase AFG2B): implicated via orthology, IEA based on AFG2B (Hsa)

Disease: autosomal recessive nonsyndromic deafness 119
An autosomal recessive nonsyndromic deafness characterized by mild to profound sensorineural hearing loss that has material basis in compound heterozygous mutation in the AFG2B gene on chromosome 15q21.
Identifier: DOID:0070673
Synonyms: autosomal recessive deafness 119; DFNB119; HEARING LOSS, AUTOSOMAL RECESSIVE 119
Parent terms: is a autosomal recessive nonsyndromic deafness
